Transcription factor: DLX2 (distal-less homeobox 2)
Species: Homo sapiens
Database: ChEA3 tissue library, adipose
Content: genes co-expressed with the factor in samples of this tissue

Co-expressed genes (300):
DLX1, MSX2, MAB21L2, PCDHA12, LHX8, RBM46, PCDHB2, CCDC190, PCDHA2, P3H2, WLS, AMH, COL4A5, NLRP2, IGFBP2, CNTN5, PRSS35, ZSCAN1, SULT1E1, FRZB, FHL2, PCDHGB6, MAGED2, PEBP4, PI15,
MAGED1, TGFB2, FOXC2, ENDOD1, LINC03040, NID2, CTXN1, ARHGAP23, KLF5, MMP23A, PLCH1, SLC2A12, APLP1, COL11A1, FZD2, PIK3R2, MEF2B, EDNRA, BMP1, RP11-359E7.3, SLC20A2, S100A5, KCNK12, OGDHL, PCDHGB1,
ICAM5, DKK3, IGF2BP1, PSD2, PFN2, SLC4A2, PPIF, CHPF, B4GALNT4, PKIB, COL27A1, TRIM9, SLC4A11, ECEL1P2, CALY, NPAS1, GAL3ST3, MAGED4, AC234582.1, AC016629.7, TRIM62, COL9A3, MATN3, IDH2, MAB21L1,
PAPLN, TRIM67, F2RL2, CD82, MAGED4B, TTYH3, ACTN1, PIGQP1, CYP21A1P, NXPH4, KIAA1755, NKAIN4, COL21A1, SERINC2, ARMC12, NPW, CLPTM1, TUBB2B, SREBF2, LCNL1, RP11-501C14.7, BUD13P1, EXTL3, CMBL, C4B,
FRMD7, MOGAT2, RTL8B, RP13-395E19.2, FIBIN, MAMSTR, COL1A1, C19orf81, RP13-608F4.5, TP53INP2, CHST2, GEMIN8P4, LLGL1, PLXNB2, NR2F2, ATP6AP1, SALL1, NAT14, KLRG2, GSDMC, GPR62, SLC22A17, XXBAC-BPG248L24.12, AP000344.4, SLC39A7,
CDHR1, TMEM198, PCDHA11, SIX1, SLC2A5, EDN2, FLRT3, ERG28, CHPF2, CFAP119, ADAM23, NCDN, CACNA1H, TTC29, ERBB2, PRSS12, GPC1, DKK2, MMP23B, SULT4A1, TRIM46, GLIS1, IFNWP2, DAG1, JPH3,
CH507-236L23.2, CH507-338C24.2, PCDH10, RP1-34B20.4, SQLE, UBFD1, KLHL38, FNDC10, SLC1A5, FABP3, IGF2, TRAF4, G6PD, NSMF, RGS9BP, GOT2, FBXO16, MPRIPP1, GALNT2, CCND3, SIGMAR1, SEC61A1, EMC10, ACTG2, GPR37,
SERP2, IGFBP4, TES, WFIKKN2, MID1IP1, RHCE, POU3F1, PDLIM7, CASKIN1, RP11-712B9.5, RP11-1166P10.1, OBSCN-AS1, ELAVL2, NDST4, AFP, P3H4, PIANP, PACSIN3, TFG, TBC1D2, RGS4, P3H1, EDIL3, LRIT2, UCP1,
SPEG, ATXN10, RP11-554D14.2, SHISA4, FBXL16, CALD1, SMPD1, DHCR24, CKAP4, PLOD1, GDF5, FOXD1, CRACD, TCTN3, NEUROG3, CCDC8, PLEKHH1, PRR18, SLC35B2, SHROOM2, MEX3A, CTD-2008P7.6, AJUBA, SC5D, ST6GAL2,
EPHA7, ABCG1, RPS15AP36, SLC39A13, AC018755.16, HMGA1P3, FOXD4L1, FADS2, P3H3, RHBDL1, EVI5L, NOXO1, HMGN1P3, MGAT4B, HCN2, C1orf198, LRRC17, C4A, CPA4, WDR1, ARMCX2, CRH, COL1A2, PTGDS, IGSF9B,
AC020915.2, AACS, XXYLT1, CTC-428G20.1, BPI, CDKN2A, OBSL1, CENPVL3, GUCA1A, AMN, NRSN2, IGF2BP3, GLIPR1, TMED3, MUC1, SOX12, AL034550.1, GABRR2, SUMO2P17, MPZL1, NOMO1, ENTPD2, APOE, IVD, MBOAT7,
TPM2, APEX2, MMP11, CATSPERQ, ENTREP3, FMO6P, FBLIM1, LAPTM4B, ROGDI, INHA, SLC22A1, MTSS2, SLC35A2, TM2D2, TTC23L, PRAF2, SLC33A2, GRIN2D, FKBP1B, CTD-2554C21.1, RAD51AP2, SNRPN, NT5DC2, MAGEL2, TRIM36
